Organism: Aspergillus nidulans FGSC A4
Source: Gene Ontology annotations
Aspect: molecular function
Evidence codes: EXP inferred from experiment; IEA electronic annotation

Genes annotated directly (1):
- nptA: enables, EXP PMID:23248299; IEA

GO term: tryptophan dimethylallyltransferase activity
Catalysis of the reaction: dimethylallyl diphosphate + L-tryptophan = diphosphate + 4-(3-methylbut-2-enyl)-L-tryptophan.
Identifier: GO:0050364
Parent terms: is a transferase activity, transferring alkyl or aryl (other than methyl) groups
